# Human papillomavirus type 34 early protein (gene: E7)

Organism: Homo sapiens
Source: Enrichr library Virus-Host PPI P-HIPSTer 2020
Set type: human proteins that interact, or are predicted to interact, with a virus or viral protein
Resource: http://phipster.org/

Genes (74):
- OOEP (oocyte expressed protein)
- CLTCL1 (clathrin heavy chain like 1)
- HNRNPK (heterogeneous nuclear ribonucleoprotein K)
- IGF2BP2 (insulin like growth factor 2 mRNA binding protein 2)
- ZNF155 (zinc finger protein 155)
- TRIB3 (tribbles pseudokinase 3)
- GRB2 (growth factor receptor bound protein 2)
- CD8A (CD8 subunit alpha)
- SUMO2 (small ubiquitin like modifier 2)
- ZNF425 (zinc finger protein 425)
- ZNF835 (zinc finger protein 835)
- DTX3L (deltex E3 ubiquitin ligase 3L)
- RBL1 (RB transcriptional corepressor like 1)
- STAT3 (signal transducer and activator of transcription 3)
- VCAM1 (vascular cell adhesion molecule 1)
- CCNB1 (cyclin B1)
- EZR (ezrin)
- ZNF37A (zinc finger protein 37A)
- CHAMP1 (chromosome alignment maintaining phosphoprotein 1)
- BICC1 (BicC family RNA binding protein 1)
- RAD23B (RAD23 nucleotide excision repair protein B)
- YWHAH (tyrosine 3-monooxygenase/tryptophan 5-monooxygenase activation protein eta)
- VARS1 (valyl-tRNA synthetase 1)
- YWHAE (tyrosine 3-monooxygenase/tryptophan 5-monooxygenase activation protein epsilon)
- BRCA1 (BRCA1 DNA repair associated)
- SRC (SRC proto-oncogene, non-receptor tyrosine kinase)
- HDLBP (high density lipoprotein binding protein)
- CCNF (cyclin F)
- SUMO1 (small ubiquitin like modifier 1)
- PCBP2 (poly(rC) binding protein 2)
- GLIS3 (GLIS family zinc finger 3)
- ELAVL1 (ELAV like RNA binding protein 1)
- IGF2BP3 (insulin like growth factor 2 mRNA binding protein 3)
- YWHAQ (tyrosine 3-monooxygenase/tryptophan 5-monooxygenase activation protein theta)
- CELF4 (CUGBP Elav-like family member 4)
- RBL2 (RB transcriptional corepressor like 2)
- ESR1 (estrogen receptor 1)
- B2M (beta-2-microglobulin)
- CCNT1 (cyclin T1)
- PLAGL1 (PLAG1 like zinc finger 1)
- EGR1 (early growth response 1)
- GSK3B (glycogen synthase kinase 3 beta)
- PCBP1 (poly(rC) binding protein 1)
- ARHGEF4 (Rho guanine nucleotide exchange factor 4)
- TARS1 (threonyl-tRNA synthetase 1)
- ITGA4 (integrin subunit alpha 4)
- GSTP1 (glutathione S-transferase pi 1)
- ANKRD17 (ankyrin repeat domain 17)
- RPS20 (ribosomal protein S20)
- RB1 (RB transcriptional corepressor 1)
- ZNF788P (zinc finger family member 788, pseudogene)
- SQSTM1 (sequestosome 1)
- SMAD3 (SMAD family member 3)
- YWHAB (tyrosine 3-monooxygenase/tryptophan 5-monooxygenase activation protein beta)
- IGF2BP1 (insulin like growth factor 2 mRNA binding protein 1)
- ZBTB24 (zinc finger and BTB domain containing 24)
- ZNF621 (zinc finger protein 621)
- DPPA5 (developmental pluripotency associated 5)
- UBD (ubiquitin like modifier D)
- SFN (stratifin)
- FN1 (fibronectin 1)
- KHSRP (KH-type splicing regulatory protein)
- TP53 (tumor protein p53)
- ZNF883 (zinc finger protein 883)
- UBC (ubiquitin C)
- EGFR (epidermal growth factor receptor)
- TRIM28 (tripartite motif containing 28)
- CCNA2 (cyclin A2)
- PFAS (phosphoribosylformylglycinamidine synthase)
- YWHAG (tyrosine 3-monooxygenase/tryptophan 5-monooxygenase activation protein gamma)
- TXN (thioredoxin)
- YWHAZ (tyrosine 3-monooxygenase/tryptophan 5-monooxygenase activation protein zeta)
- ZNF337 (zinc finger protein 337)
- MSN (moesin)
